# UDP biosynthetic process

Organism: Xenopus tropicalis
Source: Gene Ontology annotations
Aspect: biological process
Evidence codes: IBA biological aspect of ancestor

The chemical reactions and pathways resulting in the formation of UDP, uridine (5'-)diphosphate.

Genes annotated directly (2):
- ak9 (adenylate kinase 9): involved in, IBA
- cmpk1 (cytidine monophosphate (UMP-CMP) kinase 1, cytosolic): involved in, IBA

Identifier: GO:0006225
Synonyms: UDP anabolism; UDP biosynthesis; UDP formation; UDP synthesis
Parent terms: is a pyrimidine ribonucleoside diphosphate biosynthetic process; is a pyrimidine ribonucleotide biosynthetic process; is a UDP metabolic process
